subarachnoid hemorrhage
Mus musculus, Mouse Genome Informatics, Mammalian Phenotype annotations of single-gene genotypes

bleeding into the space between the arachnoid mater and the pia mater

Identifier: MP:0031109
Synonyms: subarachnoid haemorrhage; subarachnoid space haemorrhage; subarachnoid space hemorrhage
Parent terms: is a intracranial hemorrhage

Genes whose perturbation gives this phenotype (4):
- Col18a1 (collagen, type XVIII, alpha 1): Col18a1<tm1Hms>/Col18a1<tm1Hms> PMID:15254016
- Col4a1 (collagen, type IV, alpha 1): Col4a1<deltaex40>/Col4a1<+> PMID:16598045
- Jam3 (junction adhesion molecule 3): Jam3<tm1Rha>/Jam3<tm1Rha> PMID:23029139
- Twsg1 (twisted gastrulation BMP signaling modulator 1): Twsg1<tm1Nosa>/Twsg1<tm1Nosa> PMID:12665593
